Organism: Homo sapiens
Source: miEAA, NPInter mature

microRNAs (85):
- hsa-miR-106a-3p
- hsa-miR-106b-3p
- hsa-miR-129-2-3p
- hsa-miR-129-5p
- hsa-miR-130a-3p
- hsa-miR-132-3p
- hsa-miR-135b-5p
- hsa-miR-139-3p
- hsa-miR-140-3p
- hsa-miR-142-3p
- hsa-miR-144-3p
- hsa-miR-145-3p
- hsa-miR-149-3p
- hsa-miR-151a-3p
- hsa-miR-155-3p
- hsa-miR-181b-3p
- hsa-miR-182-3p
- hsa-miR-186-3p
- hsa-miR-190a-5p
- hsa-miR-190b-5p
- hsa-miR-192-3p
- hsa-miR-199a-5p
- hsa-miR-199b-5p
- hsa-miR-20b-3p
- hsa-miR-21-3p
- hsa-miR-212-5p
- hsa-miR-215-5p
- hsa-miR-216a-3p
- hsa-miR-217-5p
- hsa-miR-23a-3p
- hsa-miR-23b-3p
- hsa-miR-23c
- hsa-miR-25-3p
- hsa-miR-299-3p
- hsa-miR-301a-3p
- hsa-miR-3064-3p
- hsa-miR-30e-3p
- hsa-miR-31-5p
- hsa-miR-3129-5p
- hsa-miR-320b
- hsa-miR-320c
- hsa-miR-320d
- hsa-miR-324-3p
- hsa-miR-330-3p
- hsa-miR-335-3p
- hsa-miR-33a-3p
- hsa-miR-340-5p
- hsa-miR-342-3p
- hsa-miR-346
- hsa-miR-34a-3p
- hsa-miR-362-5p
- hsa-miR-363-5p
- hsa-miR-3666
- hsa-miR-367-3p
- hsa-miR-3681-3p
- hsa-miR-369-3p
- hsa-miR-374c-5p
- hsa-miR-377-3p
- hsa-miR-382-5p
- hsa-miR-410-3p
- hsa-miR-425-5p
- hsa-miR-4262
- hsa-miR-4429
- hsa-miR-449a
- hsa-miR-449b-3p
- hsa-miR-489-3p
- hsa-miR-493-5p
- hsa-miR-494-3p
- hsa-miR-495-3p
- hsa-miR-500b-5p
- hsa-miR-5195-3p
- hsa-miR-519d-3p
- hsa-miR-526b-3p
- hsa-miR-543
- hsa-miR-5590-3p
- hsa-miR-5688
- hsa-miR-582-3p
- hsa-miR-590-3p
- hsa-miR-6504-3p
- hsa-miR-655-3p
- hsa-miR-7-2-3p
- hsa-miR-874-3p
- hsa-miR-92a-1-5p
- hsa-miR-92b-3p
- hsa-miR-93-3p

microRNA set: SLC2A3P1
